RPL29
Homo sapiens, Harmonizome dataset Pathway Commons Protein-Protein Interactions

ribosomal protein L29. Ribosomes, the organelles that catalyze protein synthesis, consist of a small 40S subunit and a large 60S subunit. Together these subunits are composed of 4 RNA species and approximately 80 structurally distinct proteins. This gene encodes a cytoplasmic ribosomal protein that is a component of the 60S subunit. The protein belongs to the L29E family of ribosomal proteins. The protein is also a peripheral membrane protein expressed on the cell surface that directly binds heparin. Although this gene was previously reported to map to 3q29-qter, it is believed that it is located at 3p21.3-p21.2. As is typical for genes encoding ribosomal proteins, there are multiple processed pseudogenes of this gene dispersed through the genome. [provided by RefSeq, Jul 2008] (NCBI Entrez Gene Database, 6159)

Link: http://www.ncbi.nlm.nih.gov/gene/6159
Set type: interacting protein
Association: protein-protein associations from low-throughput or high-throughput protein-protein interaction data
Measurement: association by data aggregation

Genes (1264):
ACOT8, UBD, RRP12, COPG2, ALDOA, ILF2, SNRPF, SMC1A, TUBB2A, EIF1AX, FLNA, HARS1, SEC22B, SPANXN4, RAD51AP1, RAP2B, KDELR2, KLF3, AHNAK, DIAPH1, HNRNPM, HNRNPH1, PDCD5, PIAS1, RARS1,
SPTBN2, FBXL13, RPS6, RPL36A, SEPTIN2, GSN, SLC25A21, MAPKAPK5, TAF15, NAA15, FOXK1, KHDRBS1, COPB2, MRPS23, CALU, COX6C, CAP1, OTUD6B, RPL7A, MYO1B, IGF2BP3, ATP5MF, RPL36, SURF6, YWHAE,
IMMT, PPARG, SRSF7, COPB1, AKAP8, TM9SF2, ZNF326, RCC2, TOP2B, HSPG2, ARPC2, TMPO, ATP1B3, PAN2, ALYREF, ZSWIM9, EIF5B, PRPF4, RPS15, DNAJA2, SRP14, RPL37A, PPP2CB, HADHB, RPS28,
TRAP1, MYO3B, H2AX, ARPC4, TEX10, KANSL2, TMED7, CDC16, MAD2L1, NUP93, NASP, ESR1, RPL27, ESR2, TF, LAMP1, TRAFD1, PRMT5, UBA52, HSPA4L, IDI1, MAGED1, TTC9C, STX4, SDF4,
ZRANB2, CDIPT, RNF2, SLC37A4, EIF4H, PURA, TUBA1C, ARF6, ANKFY1, NDUFA9, SPC24, TICAM2, MAGED2, MRPS22, MRPL45, EDC4, NQO2, TMA7, NUMA1, MYH7, FMR1, SENP3, RBMXL2, RBM28, UFL1,
GCC1, OBSL1, PABPC1L, RPS4Y1, TMED10, TFRC, UBTF, STIP1, HDAC2, RPS25, MTA1, AP1G1, H2AC1, CMSS1, COPE, BTF3, SLAIN2, EIF3M, SRSF1, PGK1, MIDEAS, PELP1, COX4I1, LZTR1, CAPZA1,
UBC, EPB41, STXBP3, GNL2, CALM1, RPS8, VHL, ANP32B, STAT3, AARS1, ZYX, RBM43, SSR1, MLLT11, DYNLL1, NDUFS3, MCM5, TIMM50, ANXA2, FDFT1, PSMA6, AKAP8L, IARS1, RFC2, AGO3,
STUB1, RNH1, RPL17, RAB21, BZW2, CAPRIN1, RPL19, MRPS34, ERLIN2, RPS13, GTPBP4, H2BC15, CNOT8, SCO2, KANK2, GCC2, RPS12, SF3B2, NUP205, RMDN3, EPPK1, SRI, SAR1A, MRPL12, TARS2,
RAB11A, SHROOM3, MYBBP1A, LGALS1, EEF1G, RPSA, MAIP1, PRKCB, ACOT13, TCEAL1, TUBA1B, WDR6, ZNF512B, TPM3, NBPF8, IPO5, SRPRB, EIF3K, MKI67, PIK3R4, CUL4B, GAPDH, AP2A2, PHF5A, SART3,
SMC3, HNRNPCL1, CLNS1A, AGO1, RPN1, ALDH1B1, ZC3H18, MICOS13, RNF149, ZW10, RRP1, TTC1, CANX, H2BC11, ATP5PF, RPS3, FANCD2, SERBP1, PSMD12, PPP2CA, SPACA9, TRIM28, POLR2C, MED17, DDX6,
CPSF7, ANAPC15, LETM1, RPL13AP3, IGF2R, MED4, NOC4L, U2AF2, BCAP31, ATXN10, FTSJ3, WWP1, CLIC2, FUS, LCP1, VIM, HMGN3, RPL30, HSPA5, BICD1, SYNGR1, RPL12, AP2A1, IMPDH2, LACTB,
HTATSF1, LARS1, PSMD4, GSTO1, RPL4, PSMG1, NAT10, MLLT1, FN1, CLIP4, GLIPR2, LAD1, RAE1, DHX57, KRT18, VCY, EIF4EBP3, NDUFV2, PFKL, MAP2, EMG1, DDOST, PPP2R5C, KRT10, NDUFAF3,
PCBP1, LDHA, ACTR3, NPM1, VDAC2, LIMA1, DENND6B, DAD1, DDA1, SLC25A4, RAD23A, MYL4, CUL2, TGM2, DKC1, EBNA1BP2, CLCF1, CLN6, CLPX, SLC25A22, SNU13, SUPT16H, DDX18, POF1B, ACTC1,
RPL3, SYNCRIP, RPS11, LSM12, XPO5, ALG1, RIMS2, ILF3, TK1, EEF1A1, EIF3E, FAF2, QARS, NUCLEOLIN, MOV10, RPL27A, UBB, VPS26A, CWC15, TIMM13, RPA1, ERH, PSMD6, PES1, DNTTIP1,
FOXK2, HNRNPA1L2, MCM3, PPID, PUF60, XPO1, HSPA1L, BAZ1A, RFC4, CWC27, MRPS31, PSMD2, AP2M1, CORO1B, SRSF5, MED13, TOMM70, MRPS5, PRMT1, GNL3, RPS7, GLRX3, RPL23, RPL10, MYO1D,
MCM4, DLGAP4, AIFM1, BAG2, FAM151B, PRR15, GART, WDR18, BSG, PSMB5, KDM1A, RPLP0, STK31, S100A8, TARS1, RPS15A, DHX30, PGAM5, NRIP1, SLC16A1, TIMP2, RALY, TBL2, TCOF1, CAD,
RUVBL2, DDX56, COX17, MYO1C, MDC1, SRSF2, ABHD12, CDC42EP1, KARS1, ARL2, FAU, GFAP, ABCF1, DHRS7B, EIF3I, CEPT1, ATXN2L, SND1, IPO7, EPB41L5, GTF3C2, FAF1, PRPH, SLC25A1, ASPH,
RPL31, PIP, PREPL, HMGB1, TUBB, DBN1, PABPC1, SKIC3, MBD3, PRRC2C, HM13, RPL32, HLA-B, HMGA1, GANAB, KRR1, RAB1B, XRCC6, SDF2L1, PNKD, KDM4D, MED12, PWP1, ARPC3, ATP1A1,
RAB10, HNRNPA3, PRKRA, INTS3, PURB, HSPH1, ATP5PD, NDUFA5, NUP155, THEM6, LGALS7B, GTF3C6, SRP19, ELAVL1, RBM39, SLC3A2, CLASP2, PPP2R1B, UBE2O, H1-3, TMEM33, RHBDD2, FBL, FGF12, SERPINB4,
ATP5F1A, ATP2A2, NHERF2, RFC1, CCT5, MAP4, G6PD, USP39, C8orf33, RPS5, DDX41, RRBP1, TRIM24, RCN2, ACLY, RBBP7, CUL1, TUBA1A, PTRH2, LAS1L, RPL10A, HSD17B12, ILK, PKP3, ATP5PO,
HNRNPA2B1, NAE1, GLUD1, HSP90AA1, CLTA, MYLK2, RPL39L, SMCHD1, AURKB, GSTK1, WWP2, IRAK1, THRAP3, RPS17, PCNA, LRPPRC, NAP1L1, PIN4, VRK1, HNRNPA1, UBE2C, SPTLC1, WDR5, TSR1, ACTN3,
SPRR4, RPL15, SIPA1L2, SLC25A11, RABEPK, ZC3HAV1, DOK6, ARHGEF4, DEXI, HIGD1A, ERP44, TOP1, SRSF10, NECAP2, DDX47, MYH9, RPS20, TSLIG3A, UQCRC1, BAX, SLC25A5, FERMT3, POLR2H, TMED2, RANBP1,
ATP6V1B2, ATP5F1D, MDH2, SMC4, HBA2, RBMX, SMAP2, BLMH, MRPL17, AP2B1, SLC2A1, SIPA1, OSBPL8, ACTBL2, RPS9, LRBA, H1-5, EFTUD2, ATAD3B, NEBL, UBE2M, EPRS1, EPHX1, PSMA5, MRPS27,
HYCC2, CORO1C, ENO1, HSP90AB1, GARIN6, GCDH, CGN, MDN1, MPP1, RPS3A, MRTO4, MCM2, SF3A1, HNRNPC, DHX15, NDUFS7, SNRPD1, PCLO, TUBB2B, CUL4A, ANXA1, VMAC, DNAJA1, COIL, UPF1,
AKAP9, PHGDH, PRPF8, HSPA6, CFL1, HEATR4, RBM12, EXOSC4, PSMG2, PELO, DHRS7, SLC25A3, CCDC85C, ESYT2, PPP6C, MYL12B, BAIAP2L1, PSMD11, SLC25A10, YBX3, GTF3C4, C1orf35, TKT, GATAD2A, POLR1C,
RPL35, NEFH, CKAP5, PARP1, GAR1, ACACA, FANCI, RAB11B, NCBP3, MAT2A, SPOUT1, TUBB4A, PHB1, RBM10, ECPAS, PINX1, ELOC, GOLGA4, FXR2, STON2, SLC25A6, SNRNP70, CYB5B, HYOU1, DARS1,
YWHAG, SYBU, CLPB, LAGE3, PPP1CC, EHHADH, IPPK, MATR3, SMTN, YBX1, POLDIP2, FEN1, RPL26, RPS24, CUL3, MYL12A, SEC61B, PABPC5, HRNR, CTTN, MAPKAPK2, SEC23B, SLC7A6, RPL7, TP53,
MED14, RAC1, YWHAZ, RPL23A, YWHAQ, H1-2, SUPT5H, UQCRC2, PCYOX1, ZNF638, RCC1, TRIM44, M6PR, PAFAH1B2, WDR77, GNAI3, PDCD10, S100A11, SLC1A5, DDB1, VCL, LMAN2, DDX1, ATP5F1C, EIF2S1,
OLA1, SCRIB, BMP2K, QKI, S100A7, SUB1, HR, RPS10, CPSF6, FLOT2, MYH14, TMED1, ITGB1, TIMM10, CCAR1, NDUFA8, HEATR1, HCFC1, RANBP9, NOPCHAP1, CHCHD3, OSGEP, THOC6, HNRNPU, AGO2,
SEC61A1, HSPA8, PPP2R5E, PFKP, SEC11C, CCDC28A, PRDX4, LRRC1, VPS28, SRRM1, ACAD11, ITGAV, RPS27, HNRNPAB, MED16, EIF3CL, RPL36AL, MAPRE1, USP9X, PDLIM5, YES1, MRPS9, SSBP1, ZFP91, ZFR,
AIMP2, C1QBP, NOLC1, ANP32A, PRPF31, KRT1, RBM47, HDAC1, RAB14, GTF3C1, TAGLN2, MRPS15, CCDC124, SEC11A, YTHDF2, CLIC5, ASXL1, SCAMP3, C3, PI4KA, ACTB, MRPL13, NOL7, TOMM22, BYSL,
NCCRP1, DNAJC11, SUMO3, UBR4, GMPS, LRRC59, MED27, EIF2A, KPNB1, PSTPIP1, EIF5, PPP6R3, TFAM, ITCH, RPL18A, SFXN1, RFC3, ATP5MG, KPNA2, RAP1B, ACSM2B, CSNK2B, NOP58, CMAS, ATG2A,
RPL18, RPS27L, RPL8, ITGA5, EIF4A3, CAPZB, YWHAH, DHX9, GNB3, VDAC1, RBM25, NOC2L, BAG6, FIP1L1, LARP1, PSMD3, ADRM1, RPL14, RPS4X, DHX36, DLX4, TRIM11, USP11, STOM, TTC21B,
PICALM, EMD, MYH4, YBEY, BROX, TERF1, TOGARAM1, TMED9, RPA2, CELF2, JUP, NOP16, RPLP1, PPP2R3B, MACF1, PABPC3, STT3A, CDC5L, HACD3, SLC25A33, GTF3C5, WNK4, CLTC, DRAP1, PHB2,
TUBB4B, GSPT1, FLG, PSMA2, DES, PKM, PSMC2, EEF1B2, CNN1, POLB, HNRNPDL, RPL24, NAPA, NEDD8, H2BC12L, EPS15L1, ARCN1, ACTN1, DHCR7, TNPO3, DDX50, CBX3, KRT5, FAM186B, SRSF9,
RPF2, SPCS2, SET, COPA, ATP5F1B, TCP1, MGME1, EPB41L4A, TUBB6, GEMIN4, RPL22, APOBEC3C, SUPT4H1, HSPA1B, SLC7A5, RDX, MYL6B, LONP1, PSMB2, TRIP12, SLC25A19, EWSR1, AFG3L2, SPTBN1, CCDC47,
UBN1, NOMO3, NCBP1, VASP, MRPS35, PTGES3, MYH7B, HMGB2, RPS23, FAR1, MED24, MSN, SSR4, VCP, VAT1, ELOB, USP7, KRTCAP2, DPM1, SSRP1, IRS4, DDX27, PRDX6, DCAF1, SNRPD3,
U2SURP, PLEC, ACTN4, CPT2, PBRM1, SERTAD1, UBR5, CYREN, PA2G4, RPL3L, EIF1AY, FOS, MCF2L, PIAS2, DNAJB11, SNRPE, DNAJC8, TMEM252, MAGEB2, PPRC1, EXOSC10, TMEM109, ATP5MK, HP1BP3, EBAG9,
THOC2, HRAS, TUBB3, WDR62, POM121, COX5A, ZNF239, ZMPSTE24, CCT2, PDIA6, KIDINS220, EIF3A, DUX3, HCFC2, EIF2S3, VPS35, SLC25A13, SMARCC2, AUP1, PDAP1, SLC39A7, SMN2, DDX39A, FLOT1, MTA2,
AGK, RBBP4, SF1, AURKA, SMARCA5, MYH13, EED, KATNAL2, NAPG, SRRM2, NCOA3, NR4A1, HNRNPF, UBE2S, UBR3, EPN1, HSPA4, DIMT1, UBE2L3, STAU1, CHCHD6, SPCS3, CUL5, CNN2, NDUFAF4,
HNRNPD, SKIC8, HUWE1, PPP2R1A, FARSB, RPS2, MAPKAPK3, SIN3A, COXFA4, RPS19, SSB, SEPTIN9, TNPO2, PRDX3, CACYBP, FLNB, CCT3, SKP1, LDHB, RPL6, RAB6A, LYAR, EEF1A2, PSMD1, YWHAB,
POLR1A, AMMECR1L, FNTA, RAB5C, GEMIN2, USP34, RTCB, HNRNPL, MRPS28, GOLGA3, KRT2, VPS41, TTLL12, SMURF2, SCN1A, TBC1D22B, PGRMC2, MLF2, VAPA, MYL6, RBM14, ASB2, NUP210, DLD, RPS16,
KRI1, MRPS6, TPR, VAMP3, RACK1, CYB5R3, IFIH1, EIF3B, DYNC1I1, NKRF, CSNK2A1, SEMG2, PRKDC, SPCS1, MMS19, CCDC106, NIPSNAP1, FAM162A, DNAJC7, RPS26, DDX55, RPL28, ZNG1F, H2AZ2, TIMMDC1,
PSMD13, H2BC21, TOP2A, H2AJ, TMX1, PRPF19, RTCA, TXN, CHM, FSCN1, PTCD3, SNRNP200, EPS15, IFRD2, LASP1, RAB35, MRPS21, PAICS, LYPLAL1, PSMC6, GIGYF1, EIF4B, EIF4A1, SF3B1, LAMB1,
NHP2, CPNE1, GALE, CPT1A, PTPN23, RSU1, DNAJA4, SF3A3, NDUFA13, SPRR1B, KRT31, DDX17, PDHB, CNTRL, SFN, BCLAF1, TTLL7, SV2A, PRPF3, RPL11, DAB2, CHD4, MTHFD2, SEC24C, GDI2,
NACA, BRD8, DDX21, MCM6, MAMDC2, PAK1IP1, HNRNPH2, COMT, PGRMC1, HAX1, NARS1, RSL1D1, TECR, DICER1, RPS18, DDX3Y, MYH10, HADHA, SNAP23, MSL3, EIF1B, ARNT, GTF3C3, AFDN, TNS2,
PPP1CA, EIF3F, SACM1L, MRPS2, HNRNPK, CHD3, CCNG1, NDUFA2, RPL21, SYNE1, POU5F1, STOML2, FKBP8, RPL38, PSMB1, ST13, MED23, SLC25A12, TIMM23, CLPP, IQGAP1, XRCC5, SLC4A5, VPS13D, MARS1,
CHP1, ESYT1, DDX54, PGGT1B, UBL4A, ANAPC5, PCBP2, PSMB3, UBE2N, U2AF1, DAP3, GPC4, SRSF3, CHCHD2, SSR3, RPS14, PXN, LMAN1, XPOT, CSNK2A2, DDX3X, RTRAF, CCNB3, POLR1E, SNRPA,
SMAD6, SLC25A18, USP15, SYNGAP1, NOP56, RFT1, DDX5, ARHGEF1, PRPS2, GCN1, ELOF1, SDHA, DNAJB1, SYNJ2BP, H4C6, STAT2, FLG2, IPO4, EEF2, RRP1B, ERCC4, TLN1, RPL5, IL7R, SF3B3,
ATP5PB, MRPL44, MED1, RAB7A, ARL8A, CTNNB1, RPL13A, MRPS16, PROSER2, CNOT1, GTF2I, CAND1, CCT6A, AKR1C1, IGF2BP1, CCT7, CLTB, RPLP2, PSMC5, GID8, BZW1, RUVBL1, EIF3H, RPL35A, TMEM205,
TNRC6B, HNRNPR, STAT1, ITGA4, RPN2, ATAD3A, CCT4, CSE1L, FAM120A, PPP1CB, SNRPB, RPL13, FLNC, HSPBP1
